Organism: Homo sapiens
Source: Harmonizome dataset Pathway Commons Protein-Protein Interactions
Set type: interacting protein
Association: protein-protein associations from low-throughput or high-throughput protein-protein interaction data
Measurement: association by data aggregation

Genes (238):
RPLP2, ITPR3, RPL23, LMNA, SPTAN1, TCP10L, HNRNPA2B1, FSCN1, ILF3, HTRA1, LIMA1, RPS23, H2AC19, HADHB, RPS26, RPS28, ACTN4, MET, RPS20, EPPK1, RACGAP1, ARPC1A, HNRNPK, PPP3CA, RUVBL2,
ANXA2, DST, SERPINH1, EEF2, DUT, ARPC4, GSTM3, AK3, SMU1, SPTBN1, RPS3A, RPL12, KRT18, FLII, AP2B1, SHMT2, PTBP1, RPL23A, PHGDH, ACTG2, DNAJA2, MYO18A, TP53, RPL7, PKM,
SRSF10, SAFB2, SYNPO, RPL13A, MYO3B, SMARCA5, MATR3, CBLB, PTPN11, PLEC, PLS3, CHEK2, SVIL, ATP5F1A, HNRNPA1, UBE2D3, PDLIM7, TMOD3, XRCC6, CBR1, PAWR, HSPA5, TPM2, ARPC5, RPS9,
ACTN1, MDM2, THRAP3, CTTN, HNRNPH2, RAD21, RPS3, KRT8, RCC2, ATF4, RPL26, SOS1, ROCK1, TUFM, GRB14, RPL35A, RAI14, SCIN, UACA, H2BC9, LRRFIP2, GMFB, EIF4A3, AATF, RPS14,
RPL36, DDX39B, LUC7L2, RPS11, ATAD3A, PPP1R9B, MYH10, MYO1B, EIF4A1, BCLAF1, RPL3, MYO1A, MYO1C, NUCLEOLIN, RPS15A, CAPZB, NEDD4L, S100A6, NONO, RPS25, MYL12A, SLC25A4, CDC37, FLNB, RPL27,
HNRNPF, GSN, TUBB, SLC25A3, RPS5, MYH14, PPP1R12A, PCMT1, SSBP1, GRWD1, NEXN, RPL24, ARPC2, ACTR2, AP2A1, RPL4, ANXA6, TAOK2, LMO7, RPL31, IQGAP1, RPL27A, GRB2, HSPD1, EEF1G,
CD59, PDCD6, RPL21, HNRNPH1, RUVBL1, HNRNPU, DDX5, GSTM1, PRKCZ, AP2M1, FLNA, MYL6, EEF1A1, EGFR, CORO1B, SPECC1L, H3C2, CCM2L, NPM1, RBBP7, HSPA1L, AP2S1, SRP9, TUBA1B, PRKDC,
ABLIM3, ABLIM1, PRDX1, LUZP1, PRMT5, PABPC1, H4C6, IPO7, RPS8, CFL1, UBC, DYNLL1, WDR1, DLD, UGDH, TUBB3, PPIA, CAMK2D, SNRPD2, HSP90AB1, RPL18, MPRIP, ACTG1, KRT7, TUBB4B,
ACTR3, PPP1CB, GSTP1, DBN1, RPS13, DHX9, CORO1C, SPECC1, SRP14, RPS18, UBB, PPP6R3, MYO6, MYH9, VAV3, RPL34, KRT17, VAV2, PPP1R14A, RPL10, DLST, HSPA8, RPL30, MYL12B, DAXX,
IMPDH2, CDKN1A, RPS16, HSPB1, TPM1, HSP90AA1, RPL18A, SHC1, ACTC1, DDX6, CFL2, ARPC3, TUBA4A

Set: DAPK3
death-associated protein kinase 3. Death-associated protein kinase 3 (DAPK3) induces morphological changes in apoptosis when overexpressed in mammalian cells. These results suggest that DAPK3 may play a role in the induction of apoptosis. [provided by RefSeq, Jul 2008] (NCBI Entrez Gene Database, 1613)
Link: http://www.ncbi.nlm.nih.gov/gene/1613
